Organism: Arabidopsis thaliana
Source: Plant Cistrome DAP-seq (O'Malley et al. 2016) (part 1 of 2)
Assay: DAP-seq on native, methylated leaf genomic DNA
Peaks: 11354
Target rule: peak summit from 1,000 bp upstream to 200 bp downstream of the gene start

Genes with a peak near their start (4070):
4CL1, AAE13, AAE17, AAP3, AAP7, AARE, ABCB11, ABCB12, ABCB13, ABCB28, ABCB6, ABCC11, ABCC3, ABCC4, ABCC5, ABCG1, ABCG11, ABCG18, ABCG25, ABCI14, ABCI9, ABI1, ABO5, ACA1, ACA2,
ACBP1, ACHT4, ACHT5, ACI1, ACL, ACL5, ACR11, ACR8, ACS11, ACT1, ACT12, ACT9, ACX2, ADC2, ADF5, ADK1, ADNT1, AER, AFB4, AFB5, AFP2, AGAL2, AGD6, AGD9, AGF2,
AGL15, AGL18, AGL24, AGL28, AGL39, AGL56, AGL6, AGL62, AGL65, AGL71, AGL85, AGO10, AGO3, AGP31, AGP9, AGT3, AHL18, AHL22, AHP3, AIG2, AIG2L, AIL5, AIR3, AIRP2, AKINBETA1,
AL4, AL7, ALDH2B4, ALDH3H1, ALE1, ALIS1, ALL1, ALMT9, alpha-ADR, AMT2, ANL2, ANTR2, AO, AOX2, AP4.3A, APC8, APG7, APK3, APL4, APRL6, APS2, AR192, AR401, ARA4, ARABIDILLO-2,
ARC3, AREB3, ARF10, ARF16, ARF3, ARF4, ARF9, ARFB1A, ARI15, ARI9, ARIA, ARK3, ARL2, ARO1, ARO4, ARR15, AS1, ASD2, ASE2, ASF1B, ASG1, ASHH1, ASHH4, ASML2, ASP1,
AST56, AT-HSFA7B, AT-HSFB2B, AT-P4H-1, At17.1, AT1G01073, AT1G01080, AT1G01305, AT1G01320, AT1G01390, AT1G01500, AT1G01830, AT1G01840, AT1G02020, AT1G02070, AT1G02074, AT1G02150, AT1G02260, AT1G02320, AT1G02360, AT1G02391, AT1G02470, AT1G02710, AT1G02740, AT1G03040,
AT1G03050, AT1G03280, AT1G03365, AT1G03620, AT1G03720, AT1G04000, AT1G04280, AT1G04295, AT1G04320, AT1G04330, AT1G04430, AT1G04684, AT1G04985, AT1G04990, AT1G05140, AT1G05290, AT1G05520, AT1G05577, AT1G05640, AT1G05670, AT1G05710, AT1G06020, AT1G06137, AT1G06148, AT1G06149,
AT1G06210, AT1G06340, AT1G06360, AT1G06420, AT1G06440, AT1G06450, AT1G06475, AT1G06550, AT1G06560, AT1G06690, AT1G06710, AT1G06810, AT1G06840, AT1G06880, AT1G06890, AT1G06900, AT1G07040, AT1G07080, AT1G07135, AT1G07175, AT1G07200, AT1G07210, AT1G07280, AT1G07300, AT1G07480,
AT1G07520, AT1G07650, AT1G07660, AT1G07700, AT1G07710, AT1G08050, AT1G08125, AT1G08165, AT1G08315, AT1G08590, AT1G08670, AT1G09040, AT1G09250, AT1G09300, AT1G09320, AT1G09400, AT1G09410, AT1G09440, AT1G09460, AT1G09500, AT1G09575, AT1G09580, AT1G09645, AT1G09665, AT1G09812,
AT1G09980, AT1G10020, AT1G10095, AT1G10120, AT1G10610, AT1G10717, AT1G10720, AT1G10750, AT1G11112, AT1G11120, AT1G11160, AT1G11175, AT1G11185, AT1G11210, AT1G11220, AT1G11550, AT1G11820, AT1G11925, AT1G11940, AT1G11950, AT1G11960, AT1G11970, AT1G12050, AT1G12080, AT1G12440,
AT1G12660, AT1G12760, AT1G12800, AT1G12805, AT1G12810, AT1G13040, AT1G13195, AT1G13230, AT1G13380, AT1G13605, AT1G13670, AT1G13920, AT1G14010, AT1G14020, AT1G14040, AT1G14190, AT1G14480, AT1G14518, AT1G14600, AT1G14630, AT1G14755, AT1G14770, AT1G14910, AT1G14990, AT1G15060,
AT1G15090, AT1G15420, AT1G15430, AT1G15450, AT1G15490, AT1G15670, AT1G15730, AT1G15740, AT1G15757, AT1G15760, AT1G16022, AT1G16080, AT1G16210, AT1G16220, AT1G16310, AT1G16430, AT1G16500, AT1G16515, AT1G16520, AT1G16630, AT1G16635, AT1G16650, AT1G16680, AT1G16750, AT1G16870,
AT1G17150, AT1G17230, AT1G17300, AT1G17340, AT1G17570, AT1G18210, AT1G18290, AT1G18470, AT1G18720, AT1G18740, AT1G18745, AT1G18871, AT1G19000, AT1G19010, AT1G19160, AT1G19170, AT1G19320, AT1G19330, AT1G19340, AT1G19370, AT1G19430, AT1G19480, AT1G19530, AT1G19600, AT1G19880,
AT1G19930, AT1G20170, AT1G20180, AT1G20530, AT1G20550, AT1G20670, AT1G20680, AT1G20770, AT1G20800, AT1G20810, AT1G20823, AT1G20870, AT1G20910, AT1G21090, AT1G21140, AT1G21440, AT1G21510, AT1G21520, AT1G21530, AT1G21740, AT1G21800, AT1G21810, AT1G21835, AT1G21960, AT1G22010,
AT1G22060, AT1G22110, AT1G22160, AT1G22230, AT1G22440, AT1G22490, AT1G22700, AT1G22810, AT1G22830, AT1G22882, AT1G22890, AT1G23070, AT1G23149, AT1G23150, AT1G23205, AT1G23270, AT1G23700, AT1G23770, AT1G23940, AT1G24090, AT1G24130, AT1G24200, AT1G24210, AT1G24330, AT1G24420,
AT1G24577, AT1G24620, AT1G24650, AT1G24735, AT1G25230, AT1G25260, AT1G25320, AT1G25472, AT1G25500, AT1G25570, AT1G26190, AT1G26380, AT1G26450, AT1G26610, AT1G26790, AT1G26921, AT1G27050, AT1G27135, AT1G27190, AT1G27200, AT1G27220, AT1G27250, AT1G27290, AT1G27385, AT1G27420,
AT1G27900, AT1G28060, AT1G28080, AT1G28100, AT1G28305, AT1G28395, AT1G28580, AT1G28710, AT1G28740, AT1G28750, AT1G28760, AT1G29160, AT1G29240, AT1G29290, AT1G29310, AT1G29530, AT1G29540, AT1G29560, AT1G29810, AT1G29820, AT1G29950, AT1G29951, AT1G29952, AT1G29965, AT1G29980,
AT1G30016, AT1G30080, AT1G30600, AT1G30660, AT1G30740, AT1G30860, AT1G30974, AT1G31250, AT1G31310, AT1G31319, AT1G31440, AT1G31485, AT1G31670, AT1G31760, AT1G31940, AT1G32030, AT1G32172, AT1G32720, AT1G32740, AT1G32860, AT1G33170, AT1G33475, AT1G33480, AT1G33607, AT1G33680,
AT1G33700, AT1G33790, AT1G33950, AT1G34320, AT1G34560, AT1G35255, AT1G35290, AT1G35350, AT1G36070, AT1G36095, AT1G36920, AT1G36942, AT1G36970, AT1G42980, AT1G43000, AT1G43145, AT1G43171, AT1G43624, AT1G43810, AT1G44020, AT1G44120, AT1G44542, AT1G44674, AT1G44760, AT1G45010,
AT1G45170, AT1G45180, AT1G46840, AT1G47310, AT1G47340, AT1G47370, AT1G47390, AT1G47497, AT1G47610, AT1G47670, AT1G47680, AT1G48200, AT1G48210, AT1G48220, AT1G48598, AT1G48745, AT1G48830, AT1G49050, AT1G49170, AT1G49310, AT1G49470, AT1G50020, AT1G50110, AT1G50120, AT1G50180,
AT1G50325, AT1G50470, AT1G50570, AT1G50750, AT1G50760, AT1G50980, AT1G51300, AT1G51340, AT1G51355, AT1G51400, AT1G51480, AT1G51520, AT1G51538, AT1G51570, AT1G51580, AT1G51610, AT1G51970, AT1G52320, AT1G52350, AT1G52360, AT1G52820, AT1G53010, AT1G53023, AT1G53039, AT1G53070,
AT1G53163, AT1G53325, AT1G53430, AT1G53625, AT1G54095, AT1G54220, AT1G54230, AT1G54240, AT1G54310, AT1G54450, AT1G54460, AT1G54820, AT1G54890, AT1G55200, AT1G55210, AT1G55265, AT1G55360, AT1G55550, AT1G55590, AT1G55615, AT1G55800, AT1G55840, AT1G55960, AT1G56210, AT1G56400,
AT1G56418, AT1G57540, AT1G57610, AT1G57790, AT1G58090, AT1G58242, AT1G58410, AT1G58590, AT1G59453, AT1G59550, AT1G60160, AT1G60230, AT1G61090, AT1G61105, AT1G61165, AT1G61240, AT1G61310, AT1G61320, AT1G61350, AT1G61760, AT1G61840, AT1G61920, AT1G62030, AT1G62045, AT1G62085,
AT1G62210, AT1G62250, AT1G62270, AT1G62305, AT1G62310, AT1G62350, AT1G62500, AT1G62690, AT1G62870, AT1G62880, AT1G63295, AT1G63470, AT1G63510, AT1G63520, AT1G63580, AT1G63740, AT1G63855, AT1G63960, AT1G64140, AT1G64142, AT1G64180, AT1G64235, AT1G64290, AT1G64355, AT1G64580,
AT1G64610, AT1G64625, AT1G64700, AT1G64920, AT1G65010, AT1G65050, AT1G65160, AT1G65240, AT1G65250, AT1G65510, AT1G65780, AT1G65810, AT1G66173, AT1G66235, AT1G66360, AT1G66490, AT1G66500, AT1G66760, AT1G66855, AT1G66860, AT1G67050, AT1G67120, AT1G67270, AT1G67340, AT1G67360,
AT1G67590, AT1G67720, AT1G67880, AT1G68070, AT1G68220, AT1G68330, AT1G68390, AT1G68400, AT1G68430, AT1G68585, AT1G68730, AT1G68780, AT1G68820, AT1G68920, AT1G68940, AT1G68945, AT1G69070, AT1G69170, AT1G69250, AT1G69252, AT1G69290, AT1G69420, AT1G69520, AT1G69570, AT1G69572,
AT1G69580, AT1G69610, AT1G69790, AT1G69825, AT1G69910, AT1G69990, AT1G70130, AT1G70250, AT1G70390, AT1G70470, AT1G70630, AT1G70740, AT1G70870, AT1G70985, AT1G70990, AT1G71020, AT1G71110, AT1G71360, AT1G71690, AT1G71695, AT1G71828, AT1G71870, AT1G71900, AT1G72010, AT1G72070,
AT1G72140, AT1G72416, AT1G72570, AT1G72580, AT1G72700, AT1G72720, AT1G72860, AT1G72870, AT1G72880, AT1G72950, AT1G72960, AT1G73380, AT1G73390, AT1G73440, AT1G73610, AT1G73650, AT1G73660, AT1G73875, AT1G73900, AT1G74010, AT1G74410, AT1G74510, AT1G74545, AT1G74630, AT1G74860,
AT1G75060, AT1G75070, AT1G75295, AT1G75717, AT1G75760, AT1G75800, AT1G75810, AT1G75880, AT1G75890, AT1G76070, AT1G76110, AT1G76140, AT1G76190, AT1G76230, AT1G76250, AT1G76270, AT1G76280, AT1G76290, AT1G76360, AT1G76550, AT1G76620, AT1G76660, AT1G76800, AT1G76994, AT1G77020,
AT1G77060, AT1G77145, AT1G77250, AT1G77400, AT1G77460, AT1G77480, AT1G77560, AT1G77655, AT1G77680, AT1G77750, AT1G77885, AT1G77890, AT1G77940, AT1G78030, AT1G78250, AT1G78480, AT1G78520, AT1G78810, AT1G78820, AT1G78865, AT1G78880, AT1G78882, AT1G78890, AT1G79170, AT1G79300,
AT1G79480, AT1G79520, AT1G79640, AT1G79980, AT1G79990, AT1G80220, AT1G80245, AT1G80280, AT1G80325, AT1G80450, AT1G80510, AT1G80520, AT1G80630, AT1G80640, AT1G80690, AT1G80700, AT1G80831, AT1G80940, AT2G01020, AT2G01021, AT2G01023, AT2G01160, AT2G01210, AT2G01275, AT2G01370,
AT2G01410, AT2G01422, AT2G01580, AT2G01710, AT2G01800, AT2G01913, AT2G01970, AT2G01990, AT2G02400, AT2G02410, AT2G02650, AT2G02880, AT2G02890, AT2G02900, AT2G03250, AT2G03350, AT2G03500, AT2G03570, AT2G03580, AT2G03630, AT2G03740, AT2G03770, AT2G03780, AT2G04037, AT2G04050,
AT2G04070, AT2G04305, AT2G04675, AT2G04750, AT2G04795, AT2G05050, AT2G05270, AT2G05294, AT2G05540, AT2G05580, AT2G05760, AT2G05920, AT2G06500, AT2G07042, AT2G07170, AT2G07280, AT2G07687, AT2G10020, AT2G10537, AT2G10560, AT2G10940, AT2G10975, AT2G11462, AT2G11620, AT2G13295,
AT2G13450, AT2G13840, AT2G13900, AT2G14060, AT2G14270, AT2G14290, AT2G14830, AT2G14870, AT2G14878, AT2G15170, AT2G15270, AT2G15320, AT2G15440, AT2G15830, AT2G16200, AT2G16230, AT2G16240, AT2G16245, AT2G16250, AT2G16750, AT2G16880, AT2G16881, AT2G16990, AT2G17320, AT2G17723,
AT2G17845, AT2G17880, AT2G17990, AT2G18070, AT2G18162, AT2G18180, AT2G18590, AT2G18630, AT2G18770, AT2G18780, AT2G18938, AT2G19010, AT2G19210, AT2G19300, AT2G19420, AT2G19440, AT2G19540, AT2G19572, AT2G19582, AT2G19650, AT2G19700, AT2G19710, AT2G19850, AT2G20142, AT2G20320,
AT2G20450, AT2G20463, AT2G20515, AT2G20595, AT2G20597, AT2G20625, AT2G20721, AT2G20722, AT2G20723, AT2G21080, AT2G21130, AT2G21210, AT2G21220, AT2G21640, AT2G21670, AT2G21680, AT2G22482, AT2G22600, AT2G22650, AT2G22660, AT2G22730, AT2G22941, AT2G23142, AT2G23360, AT2G23440,
AT2G23520, AT2G23530, AT2G23700, AT2G23780, AT2G23790, AT2G23940, AT2G23950, AT2G24030, AT2G24140, AT2G24230, AT2G24440, AT2G24545, AT2G24615, AT2G24617, AT2G24696, AT2G24700, AT2G24800, AT2G24810, AT2G24950, AT2G25070, AT2G25220, AT2G25270, AT2G25430, AT2G25460, AT2G25650,
AT2G25690, AT2G25790, AT2G25920, AT2G25970, AT2G26030, AT2G26160, AT2G26230, AT2G26267, AT2G26270, AT2G26340, AT2G26380, AT2G26390, AT2G26440, AT2G26600, AT2G27090, AT2G27130, AT2G27140, AT2G27228, AT2G27270, AT2G27402, AT2G27500, AT2G27680, AT2G27850, AT2G27950, AT2G28130,
AT2G28140, AT2G28150, AT2G28310, AT2G28320, AT2G28410, AT2G28480, AT2G28710, AT2G28810, AT2G28870, AT2G29810, AT2G30000, AT2G30032, AT2G30160, AT2G30220, AT2G30450, AT2G30540, AT2G30620, AT2G30650, AT2G30700, AT2G30740, AT2G30940, AT2G30960, AT2G31005, AT2G31010, AT2G31335,
AT2G31390, AT2G31800, AT2G31810, AT2G31820, AT2G31920, AT2G31930, AT2G31940, AT2G32000, AT2G32110, AT2G32210, AT2G32280, AT2G32310, AT2G32315, AT2G32430, AT2G32487, AT2G32650, AT2G32710, AT2G32820, AT2G33180, AT2G33320, AT2G33400, AT2G33435, AT2G33509, AT2G33520, AT2G33620,
AT2G33840, AT2G34080, AT2G34120, AT2G34140, AT2G34150, AT2G34186, AT2G34190, AT2G34240, AT2G34510, AT2G34540, AT2G34585, AT2G34620, AT2G34670, AT2G34950, AT2G35120, AT2G35155, AT2G35170, AT2G35540, AT2G35733, AT2G35736, AT2G35820, AT2G35880, AT2G36110, AT2G36340, AT2G36355,
AT2G36410, AT2G36430, AT2G36520, AT2G36570, AT2G36710, AT2G36770, AT2G36916, AT2G37030, AT2G37035, AT2G37100, AT2G37420, AT2G37435, AT2G37600, AT2G37910, AT2G37930, AT2G37975, AT2G38090, AT2G38150, AT2G38240, AT2G38330, AT2G38370, AT2G38510, AT2G38610, AT2G38660, AT2G38920,
AT2G38970, AT2G38995, AT2G39240, AT2G39280, AT2G39445, AT2G39630, AT2G39710, AT2G39790, AT2G39795, AT2G39851, AT2G39860, AT2G39950, AT2G39980, AT2G40081, AT2G40110, AT2G40116, AT2G40120, AT2G40230, AT2G40233, AT2G40390, AT2G40400, AT2G40480, AT2G40520, AT2G40580, AT2G40590,
AT2G40910, AT2G41060, AT2G41250, AT2G41330, AT2G41550, AT2G41800, AT2G41905, AT2G41980, AT2G42030, AT2G42040, AT2G42080, AT2G42100, AT2G42110, AT2G42170, AT2G42360, AT2G42690, AT2G42700, AT2G42910, AT2G42970, AT2G42975, AT2G43120, AT2G43160, AT2G43340, AT2G43440, AT2G43445,
AT2G43795, AT2G43945, AT2G43990, AT2G44000, AT2G44130, AT2G44210, AT2G44220, AT2G44280, AT2G44300, AT2G44304, AT2G44310, AT2G44360, AT2G44430, AT2G44660, AT2G44670, AT2G44760, AT2G44800, AT2G44930, AT2G44940, AT2G45300, AT2G45340, AT2G45380, AT2G45390, AT2G45460, AT2G45540,
AT2G45590, AT2G45750, AT2G45820, AT2G46200, AT2G46380, AT2G46600, AT2G46810, AT2G46900, AT2G46940, AT2G47250, AT2G47390, AT2G47480, AT2G47790, AT2G47960, AT2G48030, AT2G48080, AT3G01060, AT3G01175, AT3G01310, AT3G01690, AT3G01710, AT3G01750, AT3G01810, AT3G01940, AT3G01950,
AT3G02070, AT3G02120, AT3G02290, AT3G02360, AT3G02490, AT3G02500, AT3G02715, AT3G02770, AT3G02880, AT3G02910, AT3G03240, AT3G03350, AT3G03550, AT3G03700, AT3G03726, AT3G03770, AT3G03790, AT3G03828, AT3G03880, AT3G04000, AT3G04545, AT3G04550, AT3G04590, AT3G04960, AT3G04990,
AT3G05050, AT3G05155, AT3G05220, AT3G05230, AT3G05320, AT3G05540, AT3G05545, AT3G05570, AT3G05725, AT3G05770, AT3G05905, AT3G06090, AT3G06142, AT3G06150, AT3G06210, AT3G06330, AT3G06340, AT3G06455, AT3G06545, AT3G06590, AT3G06760, AT3G06770, AT3G06778, AT3G06890, AT3G07115,
AT3G07120, AT3G07290, AT3G07320, AT3G07450, AT3G07500, AT3G07540, AT3G07568, AT3G07690, AT3G07790, AT3G07810, AT3G07820, AT3G07870, AT3G07930, AT3G08600, AT3G08610, AT3G08620, AT3G09340, AT3G09360, AT3G09380, AT3G09440, AT3G09505, AT3G09980, AT3G10015, AT3G10180, AT3G10190,
AT3G10750, AT3G10880, AT3G10915, AT3G10930, AT3G11210, AT3G11230, AT3G11590, AT3G11600, AT3G11860, AT3G11880, AT3G12040, AT3G12180, AT3G12470, AT3G12730, AT3G12760, AT3G12950, AT3G13000, AT3G13061, AT3G13062, AT3G13180, AT3G13227, AT3G13310, AT3G13335, AT3G13340, AT3G13480,
AT3G13594, AT3G13630, AT3G13800, AT3G13910, AT3G13930, AT3G13990, AT3G14075, AT3G14170, AT3G14172, AT3G14260, AT3G14410, AT3G14460, AT3G14730, AT3G14780, AT3G14860, AT3G15357, AT3G15420, AT3G15430, AT3G15740, AT3G15750, AT3G16070, AT3G16160, AT3G16180, AT3G16220, AT3G16230,
AT3G16280, AT3G16330, AT3G16350, AT3G16370, AT3G16530, AT3G16560, AT3G16660, AT3G16800, AT3G16940, AT3G16970, AT3G17080, AT3G17120, AT3G17261, AT3G17270, AT3G17370, AT3G17380, AT3G17490, AT3G17500, AT3G17550, AT3G17560, AT3G17570, AT3G17580, AT3G17740, AT3G17750, AT3G17800,
AT3G18020, AT3G18420, AT3G18470, AT3G18500, AT3G18580, AT3G18640, AT3G18670, AT3G18680, AT3G18773, AT3G18940, AT3G19030, AT3G19035, AT3G19055, AT3G19070, AT3G19085, AT3G19100, AT3G19330, AT3G19370, AT3G19440, AT3G19460, AT3G19540, AT3G19550, AT3G19680, AT3G19790, AT3G19800,
AT3G20155, AT3G20380, AT3G20395, AT3G20557, AT3G20730, AT3G20898, AT3G20920, AT3G20930, AT3G21080, AT3G21140, AT3G21300, AT3G21310, AT3G21340, AT3G21360, AT3G21390, AT3G21410, AT3G21540, AT3G21610, AT3G21650, AT3G21710, AT3G21810, AT3G21910, AT3G22022, AT3G22080, AT3G22090,
AT3G22142, AT3G22490, AT3G22520, AT3G22580, AT3G22720, AT3G22723, AT3G22810, AT3G22968, AT3G22970, AT3G23160, AT3G23190, AT3G23200, AT3G23300, AT3G23420, AT3G23530, AT3G23740, AT3G23910, AT3G23930, AT3G23955, AT3G23960, AT3G24110, AT3G24190, AT3G24420, AT3G24518, AT3G24535,
AT3G24610, AT3G24700, AT3G25030, AT3G25120, AT3G25130, AT3G25190, AT3G25200, AT3G25460, AT3G25470, AT3G25580, AT3G25590, AT3G25597, AT3G25610, AT3G25640, AT3G25660, AT3G25727, AT3G26040, AT3G26460, AT3G26470, AT3G26560, AT3G26561, AT3G26670, AT3G26935, AT3G26950, AT3G27027,
AT3G27040, AT3G27050, AT3G27150, AT3G27230, AT3G27320, AT3G27330, AT3G27340, AT3G27390, AT3G27400, AT3G27416, AT3G27420, AT3G27590, AT3G27700, AT3G27809, AT3G27835, AT3G28243, AT3G28250, AT3G28310, AT3G28330, AT3G28540, AT3G28560, AT3G28580, AT3G28610, AT3G28620, AT3G28690,
AT3G28700, AT3G28820, AT3G28958, AT3G29034, AT3G29050, AT3G29075, AT3G29080, AT3G29130, AT3G29633, AT3G30220, AT3G30280, AT3G30345, AT3G30841, AT3G32160, AT3G33528, AT3G33530, AT3G41761, AT3G41979, AT3G42130, AT3G42830, AT3G42850, AT3G42940, AT3G43402, AT3G43430, AT3G43431,
AT3G43490, AT3G43610, AT3G43623, AT3G43900, AT3G44171, AT3G44220, AT3G44440, AT3G44716, AT3G44760, AT3G44780, AT3G44820, AT3G44955, AT3G44960, AT3G45093, AT3G45160, AT3G45200, AT3G45230, AT3G45248, AT3G45275, AT3G45390, AT3G45430, AT3G45630, AT3G45810, AT3G45830, AT3G45910,
AT3G46190, AT3G46240, AT3G46420, AT3G46430, AT3G46630, AT3G46680, AT3G46690, AT3G46901, AT3G46910, AT3G46990, AT3G47070, AT3G47120, AT3G47130, AT3G47210, AT3G47250, AT3G47380, AT3G47400, AT3G47800, AT3G47910, AT3G48060, AT3G48131, AT3G48185, AT3G48240, AT3G48275, AT3G48440,
AT3G48480, AT3G48510, AT3G48550, AT3G48570, AT3G48840, AT3G48980, AT3G49115, AT3G49142, AT3G49150, AT3G49210, AT3G49350, AT3G49440, AT3G49540, AT3G49810, AT3G49930, AT3G49950, AT3G50020, AT3G50120, AT3G50350, AT3G50550, AT3G50620, AT3G50650, AT3G50780, AT3G50800, AT3G50808,
AT3G50810, AT3G51057, AT3G51130, AT3G51290, AT3G51320, AT3G51325, AT3G51340, AT3G51350, AT3G51400, AT3G51620, AT3G51710, AT3G51720, AT3G51750, AT3G52170, AT3G52260, AT3G52480, AT3G52520, AT3G52580, AT3G52610, AT3G52748, AT3G52900, AT3G52905, AT3G53070, AT3G53690, AT3G53950,
AT3G53965, AT3G53970, AT3G54120, AT3G54150, AT3G54160, AT3G54210, AT3G54270, AT3G54290, AT3G54390, AT3G54410, AT3G54500, AT3G54570, AT3G54630, AT3G54760, AT3G54780, AT3G54802, AT3G55240, AT3G55677, AT3G56370, AT3G56390, AT3G56430, AT3G56480, AT3G56540, AT3G56600, AT3G56730,
AT3G56760, AT3G56810, AT3G57120, AT3G57160, AT3G57200, AT3G57400, AT3G57450, AT3G57470, AT3G57590, AT3G57600, AT3G57710, AT3G57720, AT3G57830, AT3G57930, AT3G57940, AT3G57950, AT3G57958, AT3G57965, AT3G57970, AT3G58000, AT3G58210, AT3G58310, AT3G58320, AT3G58370, AT3G58630,
AT3G58720, AT3G58760, AT3G58770, AT3G58800, AT3G58880, AT3G58890, AT3G59020, AT3G59040, AT3G59150, AT3G59340, AT3G59350, AT3G59440, AT3G59450, AT3G59540, AT3G59570, AT3G59580, AT3G59730, AT3G59750, AT3G59765, AT3G59926, AT3G59950, AT3G60075, AT3G60080, AT3G60320, AT3G60328,
AT3G60450, AT3G60560, AT3G60800, AT3G60810, AT3G60960, AT3G61310, AT3G61520, AT3G61610, AT3G61660, AT3G61670, AT3G61700, AT3G61790, AT3G61820, AT3G61825, AT3G61898, AT3G61950, AT3G62040, AT3G62050, AT3G62070, AT3G62080, AT3G62270, AT3G62422, AT3G62530, AT3G62580, AT3G62620,
AT3G62630, AT3G62790, AT3G62820, AT3G62900, AT3G62970, AT3G63020, AT3G63050, AT3G63070, AT3G63240, AT3G63340, AT3G66652, AT4G00130, AT4G00165, AT4G00250, AT4G00270, AT4G00305, AT4G00560, AT4G00872, AT4G00880, AT4G00940, AT4G01455, AT4G01460, AT4G01593, AT4G01600, AT4G01671,
AT4G01700, AT4G01895, AT4G01960, AT4G02200, AT4G02425, AT4G02480, AT4G02540, AT4G02620, AT4G02630, AT4G02660, AT4G02690, AT4G02800, AT4G03010, AT4G03140, AT4G03230, AT4G03420, AT4G03566, AT4G03635, AT4G04200, AT4G04315, AT4G04320, AT4G04460, AT4G04670, AT4G04690, AT4G04960,
AT4G04972, AT4G05170, AT4G05260, AT4G05497, AT4G05523, AT4G05540, AT4G05632, AT4G06490, AT4G06536, AT4G07524, AT4G08035, AT4G08039, AT4G08170, AT4G08176, AT4G08260, AT4G08868, AT4G08967, AT4G09040, AT4G09160, AT4G09340, AT4G09360, AT4G09462, AT4G09640, AT4G09880, AT4G09950,
AT4G09965, AT4G09970, AT4G10480, AT4G10613, AT4G10630, AT4G10650, AT4G10890, AT4G11120, AT4G11160, AT4G11440, AT4G11450, AT4G11550, AT4G11560, AT4G11570, AT4G11670, AT4G11950, AT4G12240, AT4G12790, AT4G12917, AT4G12950, AT4G13505, AT4G13580, AT4G13590, AT4G13600, AT4G13650,
AT4G13990, AT4G14020, AT4G14090, AT4G14096, AT4G14250, AT4G14301, AT4G14342, AT4G14380, AT4G14403, AT4G14490, AT4G14500, AT4G14548, AT4G15053, AT4G15056, AT4G15160, AT4G15240, AT4G15242, AT4G15270, AT4G15670, AT4G15690, AT4G15720, AT4G15830, AT4G15840, AT4G16050, AT4G16140

Regulon: RPP1 binding targets
Family: C2C2dof
Product: Disease resistance protein (TIR-NBS-LRR class) family
GEO sample: GSM1925190
